# Diabetes Mellitus, Type 2

Organism: Homo sapiens
Source: Harmonizome dataset HuGE Navigator Gene-Phenotype Associations
Set type: phenotype
Association: gene-phenotype associations by automated GWAS curation
Measurement: genetic association by text-mining

Genes (2171):
BCL2L12, NEUROG3, LCP1, LTA4H, CRADD, INSIG1, KITLG, NDUFB6, LIN7C, MT-TG, FUT3, INPP5D, GC, MYH7B, FCHSD1, JAM3, NAMPT, IQCK, ELAVL1, MICAL1, ESR1, LTA, ALOX5, MYH9, CYP19A1,
NMT2, ACTL6B, BMP7, PDGFB, COL1A1, BAG3, APPL2, ATIC, GAS7, PCYT1B, ELMO2, APOC2, APOA2, MAGEL2, P2RX7, MAP2, PDZK1, NGFR, EXOC4, METAP1D, MT-CO2, ADAM17, GIPR, NEXN, PDK1,
CIDEC, NLRP1, NAB2, CLCNKA, MT1A, CST1, BCAT1, CNTNAP2, MTHFS, HNRNPK, ERN2, PARP1, MAOB, ADAM30, PDE8A, F11, P2RY1, DDI1, ANKS1A, ART3, ADAM10, MYLK, GSTO1, ADCY5, FGFRL1,
CX3CL1, EPAS1, HPR, CISH, MFAP3, MMP10, ACAT1, LYPLAL1, PDXDC1, MAT2A, CRY1, GJA4, KLC3, DDN, HTR1A, HJV, KCNA5, LOC100288152, ATP1A4, ACD, CFAP43, LLGL1, HFE, ADGRF5, BACH2,
PCDH20, EIF4EBP2, AQP2, EMX2, GAD2, NPC1L1, MVD, NLRP12, MCL1, CCL2, CALCA, ADAM33, CXCL12, AIF1, LAMC3, ASAH1, MT-TR, PEG10, HNRNPUL1, ANXA4, CEACAM1, COL28A1, LILRB1, FANCG, MTHFSD,
MCM10, ITGAV, AFF3, BDKRB2, CLUL1, GPAM, CAMK1D, DOT1L, FAF1, ERP44, CILP2, NOP9, PBX1, IGFBP2, PECAM1, GATA4, APOB, CSK, MT-TV, ELP1, BMP6, MT-CO1, IGHV3-75, LOC644662, MT-TN,
DDX39B, HAS3, MAP4K4, BAK1, NPC1, NFAT5, DENND1A, ASL, DYM, HLA-DMA, MCF2L2, HES7, NCALD, IL10RA, CYP27B1, PCK1, CTSH, IRF5, NFIL3, FCER1G, GFRA1, NUDT3, DVL2, FLRT2, COIL,
MAP2K4, HTR3B, NSUN2, CAPNS2, PDE10A, CRYBA2, CLDN4, LEPROT, CTCFL, GFPT1, CYP2J2, LIF, HTRA1, FHL5, AHCY, MYBPC1, NACA2, ADRA1B, ACE2, MIR27A, GCDH, JAK1, MYL2, GCKR, GDAP1,
BSN, NMNAT1, GOT1, NOD1, MADD, ESRRG, C17orf78, CYP51A1, CLPTM1, KLF11, CTHRC1, NR3C2, IL13RA1, ARHGEF1, MYH4, HERC2, EZR, HCFC1, BCHE, PAN2, ILF3, LARP6, MYO16, MIF-AS1, AKAP13,
HSD17B4, NDUFS2, OST4, FAM32A, HMGA1, FUT6, ADH1C, EIF6, MAPK8, DUSP10, ALDH2, MYBPC2, IL1RAP, MT-ND6, MPDZ, FASTKD3, IAPP, KNG1, KLF16, ATF6, CTNNB1, ILRUN, COL1A2, DACH2, AGT,
CAPN10, FEV, ABCG1, BAX, NHS, AHI1, HSPA8, ADGRV1, L3MBTL4, CFAP77, JAK3, FLG, HSP90AA1, NOTCH1, ACAP3, HTR2B, ACOT11, ALCAM, HLA-DRA, GNA12, KCNQ1, MED23, EDAR, ME3, MT-TM,
ADAMTSL1, C2CD4A, APOLD1, NCAM1-AS1, CHRNA1, ARHGAP45, KAT7, LOC100131540, IFNB1, NR4A2, ACP1, CAPNS1, NPC2, NRAP, ADM, MFN2, KIF3A, HBB, GSTK1, OPCML, PCSK9, GNAS, NPY, OGA, CXCR2,
MARCHF9, DPP6, GABRR2, OAS1, ADIPOR1, MAGI2, KIR2DL1, LHFPL3, LY96, PCSK1, CACTIN, HNRNPA1, G6PC2, NFE2L3, APOM, NPY1R, COMT, MT2A, PDX1, MT-ATP8, ARHGAP4, PAX5, HHEX, LTF, ATP2A3,
CSNK2A1, FOXC1, MMP24, ENG, IL12B, BIRC3, CYP17A1, CASQ1, BRPF1, CNR2, IARS2, CTSK, MZT2A, IL18, HPX, CXCL8, HLA-C, ADRA2A, NCOA3, LEP, COL21A1, PARD6A, ISL1, DIO2, NHLRC2,
HNF4A, CBS, MYOT, CD40, ABCC3, HAVCR2, PCSK4, FANCA, FABP2, HOXC13, GSTT2, C19orf25, HDAC9, CTNNA1, IRAK4, BBS2, CNTF, ASPSCR1, GATA2, ADRA2C, FABP5, ECE1, GPATCH8, ALOX5AP, ITPKB,
HDAC1, LIPG, PDE4A, AGER, CTNNBL1, GPX7, G2E3, CAMK1G, KCNH2, BNC2, CDHR5, BHMT, DCN, P4HB, SACK1E, ADORA2B, AGMO, BSND, L3MBTL3, IL12RB1, CSF2RB, MAPK11, APC2, CEL, ACE,
ITGB1, FSHR, ARG1, PDZK1IP1, GATAD2A, PAG1, KCNK16, MMADHC, APOA1, CYB5R4, MUTYH, NR1D1, CNP, COMP, KIF11, PELO, FADS1, LRPAP1, CCDC86, NCAPG, CUBN, BCAR1, NUP133, DNASE1L1, ESRRA,
ATAD5, GGNBP1, FGF2, CCL20, ASS1, NPSR1, ITGB2, DLD, INS, ADD3-AS1, LIPF, CPVL, LY86, CACNA1E, NMB, FBXO38, ABCG8, GRK2, MYH3, NAV3, CLEC1B, IL9, MBL2, MT-TW, ACADVL,
DGKE, LDLR, FUS, IHH, CYP1A2, KLF6, NRAS, ADRB3, NXPH1, KLF8, MAFA, KIR3DS1, ATP8A1, ADORA1, NFKBIB, CDS2, EPO, MARS1, IGF2-AS, MTMR9, INAVA, FBN3, MAP4K3, ATP13A1, KLHL29,
MAP2K5, NBEA, CSNK2B, HBEGF, PCTP, CAP1, MFAP1, INS-IGF2, CEP63, GSTP1, PDGFC, BGLAP, HMG20A, ALDH1L1, NETO1, CPT2, GTPBP3, ATG4C, PARD3, CARD16, NODAL, ACADL, DUSP5, NOX3, ATF3,
IGF2BP2, HGF, ARID5B, HLA-DQB1, ACOX1, CYP2C9, PRKN, CD28, ATP6AP2, NLRC5, G6PD, MMS22L, BMPR1A, IL38, KLF15, H6PD, ACMSD, DHFR, HIVEP3, KCNJ9, AMHR2, GDF5, CA9, MYO1D, FCGR3B,
BCKDK, PCCA, ANKRD40, ARSB, IL32, IGF2R, F3, ALG14, PCNX3, AGTRAP, PDE1C, DLEU7, ABO, IGF2BP3, PHAF1, KLF12, GABRR1, NAGS, IL10RB-DT, LPIN1, MTHFR, APOD, LIMK2, HADHA, COL9A2,
NR2F2, APC, MTO1, LIPE, IGF2BP1, ITGB4, AGBL5, BPI, CSDE1, NR0B2, CTSB, KIR2DL4, GSTT1, LIG1, CHRM1, CSTA, MKKS, H19, IRAK3, MNX1, CPT1A, KCNN3, ICOSLG, APOA4, DOCK2,
CEP250, HLA-G, BHLHE40, KCNJ15, CTNNA2, IRS2, GOLGA7, DUSP12, ARL4D, LMOD1, EFEMP1, PAX3, IGFBP6, EIF2B2, ACHE, NPPC, KCNMB1, CYP11B1, ADCY3, KCNN2, CTRB1, EP300, ELOVL6, ITGB3, KSR2,
CD37, CFD, KCNH4, APLN, BMAL1, ERVW-1, CHIT1, DMD, DSG2, MLXIPL, LPAR1, LIPC, P2RY13, IDI1, EMILIN2, GRN, FASN, ABCB11, F2RL3, HMOX1, LCT, MPIG6B, IL17F, ARNT, FAM50A,
KCNQ5, ATP8B2, CLUH, FTO, DIP2C, HACD1, AKIP1, PDGFRB, NFIB, KCNE3, HK2, CYP2D6, DGAT1, BAHD1, CD14, DOCK7, ABCC5, IL17RB, CASP1, LYN, CACNA1H, ABCC4, CCND2, EPHX2, PDE11A,
GPX4, IL12A, GRIN3A, CCKBR, HINFP, BCAS3, ABCC1, GRK7, PDGFRA, F10, NOTCH2, ABCD3, METTL1, KIFC3, FARS2, MSRA, FOXO3, DGAT2, ATP2A2, FOS, ABTB3, NISCH, ITGA9, ITGB5, GBF1,
CELA2A, ASCC3, CALM3, COMMD5, CORIN, ABCA1, PAPPA, ENTPD6, PARP3, LDLRAP1, BMAL2, FABP4, FOXRED1, AKR1B10, CLU, ARHGEF5, AGRP, MGMT, DUOX2, CDK5RAP1, BCAR3, HEBP1, LMNB1, CLCA1, AR,
DCD, CRK, MPO, CCL5, NKX2-5, ATF2, CPS1, IL1A, FRMPD4, ANGPTL3, ASTL, ADD2, AHSG, KCNK2, GNG8, IFNG, CDK5, MZT2B, DXO, CD74, NPAS2, CPAMD8, NR4A1, COX5B, C4A,
GYS1, NEIL1, CLIP2, CYP2R1, IFIH1, FABP3, ENTREP3, A2M, FEM1A, KLF7, LY75, BCL2L14, AMPD1, MOS, KLK1, HDAC2, GBA3, DBH, LGALS1, HSPA12B, KDR, CD22, CPSF4, CCM2, GPD2,
HLA-B, MIP, FOXP4, BCL7B, FAM151A, BACE2, CD226, AFP, ATP5PO, MYO1C, PDE6A, ABCG2, COL7A1, DNAJC4, KCTD12, AIFM1, KLK3, NCF4, C9, MTRNR2L1, EIF2B1, NAT2, BDKRB1, ARHGEF12, FGB,
FITM2, ACTC1, HDAC4, CCL27, AKT2, MMP3, F12, GCK, ARL6IP1, IL12RB2, COL3A1, AXIN1, LRP8, KCNQ3, ITGA4, APOL1, B3GAT2, CD48, CYP24A1, CEP57, ICAM4, CCDC102A, IKBKG, MT-ATP6, KIR2DS2,
LZIC, PCMT1, MALT1, KLF2, MAT2B, NTM, ELMOD1, DLG4, IL2RB, CASP3, MOB2, JMJD7, LAMA4, ARF3, KIF6, CD36, HSPA1B, HTR1B, HDAC5, SNHG32, CELF3, CDH13, CYP4F2, F2RL1, MIA3,
CCND1, CHRNA5, NOS1, GRB10, IL2RA, MMP13, CEBPB, CNDP2, NTNG1, GP5, IDE, GGCX, NCOR1, NPY5R, HACE1, NDUFV2, NFATC1, OGT, HSF4, ALDH1B1, ATP6V1B1, PDE6C, FOLR2, FOXO1, BORCS8-MEF2B,
ATP6V0D1, LSM2, INPPL1, IFNAR2, APOL2, NR3C1, GREM1, IL34, IL10RB, KCNH7, MRPL42, GCH1, F2R, CSMD2, GP6, COL4A2, CDIN1, MIR124-1, C1QBP, CDKN2A, LRGUK, CAV3, APOC1, ANKS1B, CRTC2,
CHN2, ADAD1, PARP2, HAS2, HRH1, CUX2, LAMA5, ACKR1, C6, DUSP9, IL6R, ABCC8, ATAD3B, OSM, GALR1, CLOCK, IMMP1L, LAMP3, FAM107B, ITGAL, ITLN2, CDK17, MMP11, PDZRN3, GSTA1,
CES2, HSPG2, DLGAP2, MEF2C, MYRF, LYPD5, NUDT6, KRR1, FLNA, IL20RA, IL5, ATP2B2, ACAT2, PDE3B, NEDD4L, DLG3, FHIT, MAP3K3, EFR3B, IL2, ICAM1, CALCR, LMAN1, BUD13, HP,
GRK6, NCOA2, PDE7B, FLII, CSF2, ANGPTL4, DHCR7, CNTLN, APOA5, LMNB2, CSHL1, NPAT, CPB2, ETV6, CYP2E1, INSR, CD79B, C4B, IRS4, CHCHD7, PGBDF, ADAMTS9, FGA, MYO6, AFG1L,
GMNN, MAPK13, CGREF1, MT-ND4L, ETNK1, CHCHD10, IL11RA, CSNK2A2, CFB, CCR5, CD44, GPX6, GRM1, MACF1, GDF15, GPC5, NMU, AARD, EPHX1, CENPP, INMT, ABCG5, LAMP2, CARS1, AGPAT2,
LCAT, AVPR1A, KLK2, LGALS3, GRXCR1, MAF, LY6G6C, FOLR1, KIR3DL1, BCL2, ASIP, NUDT22, MYLIP, PBX4, CHRM5, BHLHE41, AXL, CYP2C19, ITGB6, MDGA2, APOE, NPAS3, FN1, LOC100287015, ATF6B,
CTSD, PEMT, HSD3B2, C7, EIF2A, NCAM1, MAP4K2, KCNIP1, MAML1, CPEB4, CCDC57, ARHGEF11, GRM7, NFKB1, ACAN, FOXP1, BAZ1B, CABLES1, FGFR2, GPBAR1, DLK1, CELF4, GYG2, IDUA, ITPR2,
ERI2, MAN2A1, KLHDC1, B3GNT9, IPCEF1, GSTM1, DIABLO, GABRA4, DNASE1, CIITA, NRXN3, MEF2A, IL7, NRM, CYB5R1, BCL9, GRM3, GLUL, FTCD, CYSLTR2, EPHA4, FLT4, KIR2DL3, ACSM3, APAF1,
ACLY, HPGDS, NEUROD1, ALOX12, ADRB2, KIR3DL3, NPHS1, ALB, CASR, BLM, BAD, GTF3C5, GABRA2, ANK1, EXT2, CYP1B1, CALD1, PARD3B, IFNA1, KCNJ10, DRD3, COX7A1, NPPA, DSP, LGR5,
ADGRG6, HDAC8, NEGR1, GPLD1, CD3E, CD300LG, ABCB1, ADK, ADAP2, GSR, CAST, PBX3, C15orf62, CRTC1, CIC, F2RL2, GAB1, LOC100130476, IL21, ADH1A, NOS2, FADS2, MMP8, NRG3, CTLA4,
CD38, MTIF3, COL2A1, LPA, MCM8, MATN2, DPPA4, KCNA10, CCR4, ERI3, ARAP1, IL6, DBI, ATM, BBS10, LMX1A, CSNK1E, CPSF2, C1QC, DHX35, IARS1, NCF2, CCN2, CERKL, MINDY4,
NADSYN1, FGL1, PDE3A, F13A1, HMGCR, CDKN2B-AS1, ACSL1, CXCR5, CYP7B1, PDSS2, HCAR1, LBR, LSP1, OSBP2, MT-TT, PCSK6, LPIN2, DDAH1, HIF1AN, MYBPC3, FURIN, NOG, CAMTA1, HABP2, P2RX4,
COL9A1, NSMAF, IL6ST, ATG9B, MT-ND3, GSTA2, HRG, BORCS8, FXYD5, EDN2, DES, MAPKAPK3, ODAD1, BCL2L10, CARMIL1, BRCA2, ANP32A, HK1, HLA-DRB1, CYB5A, KLF13, AQP10, CCL4, CD79A, DUSP6,
CATSPER4, MMP27, NAT1, ABCA3, NELL1, ATOH8, ATP2B1, EMID1, NDUFC2, CENPW, SMIM29, PALLD, HSH2D, OS9, ISG15, NR5A1, CIT, LPAL2, CFP, EGFR, ITPR3, APBB1, ACSL4, C1QTNF5, EDN3,
MAS1, BID, MTNR1A, BMP4, NDST3, GCGR, ILKAP, NPPB, EIF2AK3, CYP3A4, KIR2DL2, GCLM, GPHN, HCAR3, ATP1B1, SINHCAF, FBN2, CLTC, ACACB, AKR1C1, INPP1, CIMAP1B, FAIM, FOLH1, DRD4,
GPANK1, FLT3, CDKN2B, BCDIN3D, ATP2A1, FAS, COL16A1, AKR1B1, LPGAT1, MYO5C, ERCC2, AGTR2, KCNE1, FCGR2A, AIRE, ALAS1, ABLIM1, CXCL16, GP2, FYN, ADISSP, PCNX2, AQP7, KCNJ11, HMX3,
MT-CYB, NFKBIL1, NQO1, HCN4, LIPA, MPHOSPH9, CLIC1, ERBB4, GABRA1, ARRB1, NOD2, GALK1, ANXA1, ARL6, KLF5, DOK5, GNA14, MMAB, CD53, ITGA1, AKAP10, GIP, KIAA1671, GNB3, MTNR1B,
CCR2, AUTS2, OR2L13, IFNA7, GBE1, FANCL, DOK2, FAM135A, ADD1, DMGDH, PCBP4, ABCC9, KCNE2, MTHFD1L, EDNRA, EDNRB, MT-TH, CADM1, COL11A2, GAB2, ABCB8, ANAPC13, BRAP, JAK2, BMPR2,
CNR1, MIR99AHG, IKBKE, GRM5, LTBP4, HDAC10, IL36A, PARL, KHK, CARD10, LEPR, CDK5R1, ADORA2A, CLCC1, FCGR3A, MX2, CFH, ADAMTS9-AS2, LUM, KCNJ2, DGKB, CDK4, MTTP, EPHA1, GHR,
CASP8, OTX2, NEBL, LRP2, APOO, HRH2, MSI2, FRMD3, KLC1, MBTPS1, ABR, CALU, IL1RN, DAB1, GPSM3, MYD88, CENPS, ATP6V1G2, MRPL10, ADORA3, HSD17B8, ADRA1D, CNTN5, HYOU1, ACADSB,
APOL3, EN1, ABCG4, MTRR, CIB1, CYP1A1, IGF1R, F5, DPP10, CRKL, DLC1, ETS2, CLCN1, MED22, ANKRD13D, ANKRD52, GALNT2, ACKR3, DNAJC17, HDAC3, NOX4, AGO1, PLAAT2, GPATCH4, MYH1,
CAPN6, OASL, MIF, MVK, CPA6, MASP2, MT-TS2, DDT, KCNK4, C1QTNF6, KIR2DS1, C5AR2, F8A1, JAG1, ITLN1, PDE4D, CTH, LCORL, F7, FOXC2, GLO1, CACNA2D3, NOS3, APOC4, ERAP1,
FRMD4B, HMGB1P1, ADRB1, OLIG3, PAQR9, AXDND1, ADAMTS1, MAP3K1, ICAM5, NRG1, NOCT, NNMT, NFIA, KIR2DL5A, HECTD4, MYL3, HYMAI, FAM114A1, CHRM2, MTCH2, KCNH8, HMGA2, LILRB3, MMP2, LPXN,
DUSP23, HNF1B, ANO1, CD72, CXCL5, KLF4, CYP11B2, PJVK, PALB2, GHRHR, AGPAT1, CYSLTR1, KCTD15, KLF10, LARS2, NTRK2, BRIP1, NPY2R, GLP2R, CDKN1C, ABCA2, DMP1, IL15, ARL15, CDKAL1,
PDE2A, ANXA2, GJA5, MEF2D, AMOT, HNF1A, EVC, HEXB, PDE1A, GHSR, NAA25, NCR3, FAIM2, CHST3, MSH3, NUCB2, GH1, CRP, CABIN1, CYLD, HADH, C10orf55, DPP4, ITGA2, OSBPL11,
CABCOCO1, CR1, LYRM4, HTR3A, KLF1, GBA1, HSPA1L, CALM1, NOL12, MT-TK, MMP26, CREB1, PBX2, GORASP1, GLIPR1, FDFT1, CHGB, KIF5A, CHAT, MC5R, NKAIN2, JAZF1, KIR2DS4, PCDH8, CSNK1A1,
HIRA, CBR3, DOCK1, ACADM, CYP27A1, BCL11A, CMIP, MAP2K6, IL13, GPX3, HSD17B12, CSTB, F2, C6orf47, IL4, C5, CCR1, GNAI2, CLEC16A, IKZF2, FBXL8, LPCAT2, FANCM, ELMO1, NFATC3,
PCK2, GPAT4, GSTM4, HLA-DOA, MMP9, MAPK7, CYP3A5, GRK4, ANK2, MIR1290, BAG1, OR2AK2, ACAD10, CTSG, ABCA7, ABCA4, ALDH3A2, AQP3, KIR2DS5, PCDH9, NFKBIE, HCRTR2, MMP25, CLASP1, GSS,
CTNNA3, COLGALT2, NKX2-2, OAT, M1AP, HLA-A, DNER, NPR3, PDIA2, NCAN, CCL3L1, FKBP1A, ME2, CLCNKB, KCTD10, GABRA5, BAG6, ERBB3, EYA2, CYP4B1, ANKRD27, ALOX15, VPS50, MC2R, HSP90B1,
CAV2, CACNA1C, FAM167B, PDE7A, LYZL1, ALX4, MSR1, NPR2, NYAP2, KIR2DL5B, TSBP1, BCL2A1, MEIS1, AMBP, CTSS, FMN2, HLA-DMB, NLRP3, HCAR2, CACNG4, CTSF, CRISPLD2, CNTN4, OPRM1, GALNT16,
PDGFD, BIK, LPL, MAPKBP1, EDN1, HSD11B2, EPHB2, DDC, MMP16, OGG1, DRD2, DAG1, BHMT2, HNRNPH2, COL18A1, DRD1, MAPK9, ELK1, OSBPL7, BSG, DESI1, ARHGAP6, GARIN5B, IDS, ACAA2,
ABCB4, BDNF, EMD, ETV5, ADCYAP1, ASF1B, PDE1B, MAP3K5, APOH, FADS3, IGFBP3, MAPKAP1, CDKN1B, CHEK2, PAX6, ADAMTS13, MYB, HTR2A, KMT2C, FXN, FKBP3, CELA1, CRY2, IRX4, PDE4B,
ICOS, OLR1, COL4A1, IQGAP2, HCN2, GPX2, PDE4C, MT-TF, MUC3A, GPI, MYH8, KLF3, KIRREL2, CHCHD2P9, NF1, FBLN5, KCNB1, MT-TY, PARP15, AGTR1, MST1R, IGSF8, FLT1, C5AR1, ACTN4,
NFATC2, DARS2, HDAC7, INSM1, NCOA5, PCDH15, CLTA, KLF14, PAFAH1B1, ATP13A3, HIF1A, LAMA1, PCSK2, AVEN, MLLT10, GSTM3, POPDC1, MAX, MCHR1, DEF6, HLA-DPA1, AKR1C2, CNST, IL16, GSTO2,
NR1H2, FXYD7, CYP2C8, MEN1, B3GALT6, B2M, HLA-DQA1, LUC7L, BAG5, LTB, ACADS, HHIP, COL5A2, CCKAR, HMGCS1, GSTA4, CASP9, EGFL7, ARMC9, ATP6AP1, F13B, GSK3B, FIGN, ADAM12, CTRB2,
ADGRE5, FNDC4, FIBP, CELSR2, GATA6, IRS1, OR52I1, ARHGAP8, GPSM1, PANK4, OCA2, OSBPL2, EXOG, FKBP1AP4, GTSE1, DNAJB11, AKT1, CSN3, AMELX, CETP, BCO1, FOSL1, AMT, CAPN2, HMBS,
CFHR1, OGN, CTDSP1, ADGRB3, C2CD4B, IFNGR1, HSPB7, COBLL1, PCSK5, IL23R, IGF1, ACSS2, F11R, HSPA4, GCHFR, CPNE9, GLA, C1QA, NR1I2, FABP6, MMP15, INTS11, NEDD9, HSPA1A, NEU3,
CSRP3, ADAMTSL3, GLP1R, KCNA1, COX10, CDCA3, MGLL, DUSP1, NUDT1, HSD11B1, MT-TC, AKNA, MT1X, CPT1B, CXCR1, CHRD, ESS2, ACSL5, CBL, LINC01098, FOXP2, MCHR2, NT5DC1, EDIL3, ERN1,
MTR, NEB, CAPZA3, MC4R, LRP1, ACAA1, OFD1, TAFA1, DNAJC11, BMP2, AKT3, FES, ATP1A1, GPX1, MEF2B, GRK3, JUN, APP, EIF4H, L1CAM, CHI3L1, LMNA, MS4A2, BIRC2, HLA-DPB1,
GRB14, MT-TP, ENTREP2, MED1, OSBPL9, C4BPA, ANGPT4, C2, ACACA, CDIPT, ACSM1, HAL, NCKAP5, NKX6-1, NRIP1, LST1, ADAMTS17, CAT, CSF3, MOK, ITGAM, LIFR, MAPK1, FBL, HPGD,
IL1RAPL1, AQP1, HDLBP, LGALS2, NOTCH3, CHUK, ATP11A, NCAPH2, DNAJC19, IL36RN, IGFBP1, NRF1, MED12L, MMACHC, MGAT4B, COL4A6, CRHR1, CYBA, ENTPD1, CMA1, GRB2, FANCC, FNDC5, DLG2, MT1E,
IRAK2, CHRM3, GAS6, KCNJ1, MT-ND1, BZW2, IFNAR1, FSTL4, CDC123, NT5C2, PDHA1, PCLO, DBP, CNN1, CDK6, ACOXL, LIN28A, BMP10, IL1R2, MAEA, CADPS, AP3S2, BACE1, ALMS1, GAA,
INSIG2, DDIT3, GAL, CDH5, DNM3, OSBP, IRF3, ANGPT2, CASP7, NOX1, CAMK2G, NLRX1, NOS1AP, MTHFD1, CDKN1A, PCBD1, OMP, MECP2, ACER3, CLTB, IL10, CSF1, BTK, MCTP2, GIPC1,
DDTL, MAPK12, FGG, VPS35L, MTIF2, NPHS2, AP3B1, GPX5, CNDP1, MT-TL1, LOC100506403, GHRL, MAT1A, GZMH, NFATC4, CAMK1, CKM, COL5A1, FLNC, ABL2, KCNK9, MGAT5B, MT-TQ, FGF21, DMPK,
MMP7, IL7R, MMP12, DLGAP1, LIN28B, FFAR1, DPH6, KIR2DS3, ERRFI1, P2RY12, ARMS2, ECHS1, ITGA2B, BLK, GAB3, ELOVL3, IFNGR2, BRS3, NR1H3, GJA1, LSS, LEFTY1, ID3, HTR2C, DSEL,
PDK4, NR5A2, COL15A1, ACVRL1, ADRA2B, CA6, IL1B, ELN, HMGCS2, CCL18, NCOA1, INPP4B, LBH, HSP90AB1, CCL28, COL4A5, GNAI1, CHKB, ICAM3, IL1R1, APPL1, KLHL42, MT-TA, ATXN3, PCCB,
MOG, ATP6V1D, NRG4, AP3S1, CYP7A1, CELF2, NAA10, FOXA2, ACTG1, FASLG, HCFC1R1, MYOCD, DUSP2, COMMD10, EGF, CFTR, DGKG, F9, VEGFD, GP1BA, NFKBIA, GYS2, GJC1, CPT1C, GCC1,
ATP1A2, AHI1-DT, GATAD1, NCOA6, ADIPOR2, IRAK1, CD86, GMIP, IL4R, FER, GNG2, CLCN6, C8A, GCG, ADIPOQ, ESR2, DDAH2, CFLAR, GNPDA2, MRPS18A, MYOF, CPTP, BSCL2, KAT8, CALM2,
HDAC6, PDE8B, IL17C, ADRA1A, IGF2, CERS4, CACNA1G, CCNL1, C3, ISCA2, LRP6, COL4A3, ANKRD55, MGAM, MC3R, KLF9, OR2L8, LBP, MMP14, HSD3B1, COL11A1, NOL3, LTC4S, MAP3K6, ADD3,
MEFV, FBN1, CDH22, CCL11, NTRK1, HSPA5, IL3, CLPS, C1orf167, MGP, BCL2L2, CTF1, JMJD7-PLA2G4B, GFPT2, ADA, MT-TS1, CCDC190, MKRN3, CRLF3, CRPPA, BTN2A1, MMP19, GRK5, APOC3, CXCR4,
FAM241A, MRAS, CDS1, LY6G5B, HAVCR1, APOBEC1, KATNAL1, ACTN3, ASNS, BAG4, ELOVL2, EIF2B5, IL5RA, GSTM2, F8, LOC400682, MAPK14, KIR3DL2, NFKB2, MT-CO3, MMP20, AVPR2, GLIS3, ACTA2, LRP5,
CPE, COL8A1, COL24A1, GPR55, CRAT, BTC, DACH1, EBF2, MSRB1, ATF1, CARTPT, CCDC61, ANKRD60, CAPN5, CD40LG, CX3CR1, KL, CYP2A6, HTR3D, ENPP1, CALR, MAP7, CAV1, PAX4, BCO2,
FAAH, ALDH7A1, ITGBL1, CCL7, DDX5, MMP1, KCNC1, KLK15, FN3K, AFF1, ADH1B, FABP1, FKBP2, MAOA, CHAC1, ATRIP, MYH6, ACTR2, P2RY2, CACNA1D, GSC
